VARENICLINE
Homo sapiens, Probes & Drugs

Targets (5):
- CHRNA4 (cholinergic receptor nicotinic alpha 4 subunit): partial agonist; biochemical pActivity 9.92
- CHRNA7 (cholinergic receptor nicotinic alpha 7 subunit): agonist
- CHRNA6 (cholinergic receptor nicotinic alpha 6 subunit): partial agonist
- CHRNA3 (cholinergic receptor nicotinic alpha 3 subunit): partial agonist
- CHRNB2 (cholinergic receptor nicotinic beta 2 subunit): partial agonist
